GO term: viral genome replication
Species: Bos taurus
Database: Gene Ontology annotations
Description: Any process involved directly in viral genome replication, including viral nucleotide metabolism.
Identifier: GO:0019079
Parent terms: is a viral process; part of viral life cycle
Child terms with annotated genes: viral RNA genome replication (1)
Aspect: biological process
Evidence codes: IEA electronic annotation

Genes annotated directly (2):
- VCP (valosin containing protein): involved in, IEA
- GRK2 (G protein-coupled receptor kinase 2): involved in, IEA

Further genes annotated to more specific terms (1):
PCBP1
